# mitochondrial DNA depletion syndrome-21

Organism: Xenopus laevis
Source: Alliance of Genome Resources disease annotations
Evidence codes: IEA electronic annotation

A mitochondrial DNA depletion syndrome that is characterized by ptosis, ophthalmoparesis, and myopathic limb weakness, as well as variable hepatopathy and altered T-lymphocyte profiles and that has material basis in homozygous or compound heterozygous mutation in the GUK1 gene, which encodes guanylate kinase-1, on chromosome 1q42.

Associated genes (2):
- guk1.S (guanylate kinase 1 S homeolog): implicated via orthology, IEA based on GUK1 (Hsa)
- guk1.L (guanylate kinase 1 L homeolog): implicated via orthology, IEA based on GUK1 (Hsa)

Identifier: DOID:0051029
Synonyms: MTDPS21
Parent terms: is a mitochondrial DNA depletion syndrome
